long-chain-alcohol oxidase activity (GO:0046577)
Mus musculus, miEAA, GO Annotations indirect mature

microRNAs (6):
- mmu-miR-19b-3p
- mmu-miR-362-5p
- mmu-miR-301b-3p
- mmu-miR-34b-5p
- mmu-miR-181a-5p
- mmu-miR-9-5p
